Compound: PD169450
Species: Homo sapiens
Database: Probes & Drugs

Targets (19):
- PSMA1 (proteasome 20S subunit alpha 1): biochemical pActivity 8.47
- PSMA2 (proteasome 20S subunit alpha 2): biochemical pActivity 8.47
- PSMA3 (proteasome 20S subunit alpha 3): biochemical pActivity 8.47
- PSMA4 (proteasome 20S subunit alpha 4): biochemical pActivity 8.47
- PSMA5 (proteasome 20S subunit alpha 5): biochemical pActivity 8.47
- PSMA6 (proteasome 20S subunit alpha 6): biochemical pActivity 8.47
- PSMA7 (proteasome 20S subunit alpha 7): biochemical pActivity 8.47
- PSMA8 (proteasome 20S subunit alpha 8): biochemical pActivity 8.47
- PSMB1 (proteasome 20S subunit beta 1): biochemical pActivity 8.47
- PSMB10 (proteasome 20S subunit beta 10): biochemical pActivity 8.47
- PSMB11 (proteasome subunit beta 11): biochemical pActivity 8.47
- PSMB2 (proteasome 20S subunit beta 2): biochemical pActivity 8.47
- PSMB3 (proteasome 20S subunit beta 3): biochemical pActivity 8.47
- PSMB4 (proteasome 20S subunit beta 4): biochemical pActivity 8.47
- PSMB5 (proteasome 20S subunit beta 5): biochemical pActivity 8.47
- PSMB6 (proteasome 20S subunit beta 6): biochemical pActivity 8.47
- PSMB7 (proteasome 20S subunit beta 7): biochemical pActivity 8.47
- PSMB8 (proteasome 20S subunit beta 8): biochemical pActivity 8.47
- PSMB9 (proteasome 20S subunit beta 9): biochemical pActivity 8.47
